Disease: meninges sarcoma
Species: Danio rerio
Database: Alliance of Genome Resources disease annotations
Identifier: DOID:7614
Synonyms: meningeal sarcoma; sarcoma of meninges
Parent terms: is a central nervous system sarcoma; is a meningioma
Evidence codes: IEA electronic annotation

Associated genes (1):
- tp53 (tumor protein p53): implicated via orthology, IEA based on Tp53 (Rno)
